Organism: Canis lupus familiaris
Source: Gene Ontology annotations
Aspect: molecular function
Evidence codes: IBA biological aspect of ancestor; IEA electronic annotation; ISS sequence or structural similarity

Genes annotated directly (2):
- MIP (major intrinsic protein of lens fiber): enables, ISS
- TRPV1 (transient receptor potential cation channel subfamily V member 1): enables, ISS

Genes annotated directly: enables, IBA; IEA (9):
- ASPM (assembly factor for spindle microtubules)
- ENKUR (enkurin, TRPC channel interacting protein)
- IQCF1 (IQ motif containing F1)
- IQGAP3 (IQ motif containing GTPase activating protein 3)
- PPP3CA (protein phosphatase 3 catalytic subunit alpha)
- RIT2 (Ras like without CAAX 2)
- SPA17 (sperm autoantigenic protein 17)
- UNC13A (unc-13 homolog A)
- UNC13C (unc-13 homolog C)

Genes annotated directly: enables, IBA (10):
- A0A8I3RYS9
- CAMK1
- CAMK1D
- CAMK1G
- CAMK4
- MAPKAPK2 (MAPK activated protein kinase 2)
- MAPKAPK3 (MAPK activated protein kinase 3)
- MAPKAPK5 (MAPK activated protein kinase 5)
- MKNK2 (MAPK interacting serine/threonine kinase 2)
- RIT1 (Ras like without CAAX 1)

Genes annotated directly: enables, IEA (71):
PHKA2 PLCB3 TRPV4 NGFR CAMSAP3 EEF2K UNC13B RYR2 IQCB1 AKAP5 MAP6D1 STRN KCNN4 CAMSAP1 DRC9 TTN GAP43 NOS2 PHKB SPATA17 REM1 NRGN IQGAP1 DAPK2 IQCF6
ATP2B4 TRPV6 MAP6 IQCF2 PLCB1 UBR4 SMTNL1 SPHK1 PCP4 MARCKS MBP NOS1 KCNQ1 MYO1E A0A8I3S5N9 FKBP8 SLC24A4 TPRG1L IQCF5 LOC119875993 RRAD LOC119879078 GEM A0A8I3P4B3 PHKG2
BASP1 A0A8I3P6Y0 MYO7A NOS3 KCNQ3 KCNN1 DAPK1 MYO9B AKAP12 MYO3A SCN5A IQGAP2 CALD1 CDK5RAP2 STRN4 STRN3 IQCF3 PHKG1 SLC8A1 PHKA1 CAMSAP2

Genes annotated directly: enables, IEA; IBA (6):
- CAMK2B
- CAMK2A
- CAMK2G
- KCNN2 (potassium calcium-activated channel subfamily N member 2)
- KCNN3 (potassium calcium-activated channel subfamily N member 3)
- CAMK2D

GO term: calmodulin binding
Binding to calmodulin, a calcium-binding protein with many roles, both in the calcium-bound and calcium-free states.
Identifier: GO:0005516
Parent terms: is a protein binding
